lateral dorsal aorta
Danio rerio, ZFIN single-gene phenotypes, by affected structure or process

Connect the outflow of the aortic arches to the dorsal aorta. The place where the lateral dorsal aorta fuse is called the radix of the aorta.

Identifier: ZFA:0001054
Synonyms: LDA
Parent terms: is a artery
Aspect: zebrafish anatomy

Genes whose perturbation gives this phenotype (17):
- ackr3b (atypical chemokine receptor 3b): (disconnected) AB + MO9-ackr3b ZDB-PUB-190604-15; (structurally discontinuous) AB + MO9-ackr3b ZDB-PUB-190604-15
- acvrl1 (activin A receptor like type 1): (increased amount) acvrl1<ft09e/ft09e> ZDB-PUB-150515-10
- ahr2 (aryl hydrocarbon receptor 2): (decreased amount) ahr2<hu3335/hu3335> ZDB-PUB-170818-4
- calcrla (calcitonin receptor like receptor a): (decreased thickness) y1Tg + MO1-calcrla ZDB-PUB-080311-8; (unlumenized) y1Tg + MO1-calcrla ZDB-PUB-080311-8
- ccm2 (CCM2 scaffold protein): (endothelial cell increased amount) ccm2<m201/m201>; s843Tg ZDB-PUB-150128-8
- cxcl12b (C-X-C motif chemokine ligand 12b): (malformed) la116Tg + MO1-cxcl12b ZDB-PUB-091023-4; (malformed) WT + MO1-cxcl12b ZDB-PUB-091023-4
- cxcr4a (C-X-C motif chemokine receptor 4a): (malformed) la116Tg + MO1-cxcr4a ZDB-PUB-091023-4; (disconnected) s843Tg + MO8-cxcr4a ZDB-PUB-190604-15; (structurally discontinuous) s843Tg + MO8-cxcr4a ZDB-PUB-190604-15; 2 more
- dzip1 (DAZ interacting zinc finger protein 1): (decreased diameter) dzip1<fo10a/fo10a> ZDB-PUB-100223-30
- gata2a (GATA binding protein 2a): (dilated) gata2a<um27/um27>; la116Tg ZDB-PUB-111011-4
- int: (unfused from lateral dorsal aorta) int<s413/s413>; s843Tg ZDB-PUB-070614-17
- kmt2d (lysine methyltransferase 2D): (ventral region lacks parts or has fewer parts of type aortic arch) kmt2d<zy59/zy59>; la116Tg ZDB-PUB-190904-3
- krit1 (KRIT1 ankyrin repeat containing): (endothelial cell elongated) krit1<ty219c/ty219c> ZDB-PUB-190910-1; (endothelial cell increased area) krit1<ty219c/ty219c> ZDB-PUB-190910-1; (increased amount) krit1<ty219c/ty219c>; mu107Tg ZDB-PUB-190910-1; 4 more
- smad9 (SMAD family member 9): (shape) zf531Tg + MO1-smad9 ZDB-PUB-180531-12; (increased diameter) zf531Tg + MO1-smad9 ZDB-PUB-180531-12
- sox32 (SRY-box transcription factor 32): (malformed) WT + MO3-sox32 ZDB-PUB-091023-4; (malformed) la116Tg + MO3-sox32 ZDB-PUB-091023-4
- tnnt2a (troponin T type 2a (cardiac)): (decreased amount) WT + MO1-tnnt2a ZDB-PUB-240511-6; (morphology) s843Tg + MO1-tnnt2a ZDB-PUB-190910-1; (absent) mu107Tg + MO1-tnnt2a ZDB-PUB-190910-1
- vhl (von Hippel-Lindau tumor suppressor): (dilated) WT + MO2-vhl ZDB-PUB-150722-7
- yap1 (Yes1 associated transcriptional regulator): (angiogenic sprout increased amount) yap1<ncv101/ncv101>; y1Tg ZDB-PUB-170330-7
